Organism: Homo sapiens
Source: Enrichr library Jensen TISSUES
Set type: genes or proteins expressed in a tissue or cell type
Resource: http://tissues.jensenlab.org/

Genes (11):
B4GALT5, CD6, CDKN2A, ING3, MMP8, SERPINB3, SLC22A4, SMUG1, SNAR-H, THEM5, TP53

Set: Oropharynx
